Organism: Homo sapiens
Source: miEAA, miRTarBase mature

microRNAs (1):
hsa-miR-335-5p

microRNA set: SLC25A41
